GO term: basal dendrite morphogenesis
Species: Homo sapiens
Database: Gene Ontology annotations
Description: The process in which the anatomical structures of a basal dendrite are generated and organized.
Identifier: GO:0150019
Parent terms: is a dendrite morphogenesis; part of basal dendrite development
Child terms with annotated genes: basal dendrite arborization (3)
Aspect: biological process
Evidence codes: IEA electronic annotation; ISS sequence or structural similarity

Genes annotated directly (1):
- TAOK2 (TAO kinase 2): involved in, IEA; ISS (occurs in cerebral cortex neuron; occurs in cortical layer II; results in morphogenesis of dendritic branch; results in development of dendritic tree; occurs in cerebral cortex neuron) PMID:22683681

Further genes annotated to more specific terms (2):
- NRP1 (neuropilin 1)
- SEMA3A (semaphorin 3A)
